Organism: Rattus norvegicus
Source: Gene Ontology annotations
Aspect: cellular component
Evidence codes: ISO sequence orthology; ISS sequence or structural similarity

Genes annotated directly (3):
- Itpr1 (inositol 1,4,5-trisphosphate receptor, type 1): located in, ISO
- F2r (coagulation factor II (thrombin) receptor): located in, ISS; ISO
- Serpina5 (serpin family A member 5): located in, ISO

Further genes annotated to more specific terms (2):
Dmtn, Ehd1

GO term: platelet dense tubular network
A network of membrane-bounded compartments found in blood platelets, where they regulate platelet activation by sequestering or releasing calcium. The dense tubular network exists as thin elongated membranes in resting platelets, and undergoes a major ultrastructural change, to a rounded vesicular form, upon addition of thrombin.
Identifier: GO:0031094
Parent terms: is a intracellular membrane-bounded organelle
Child terms with annotated genes: platelet dense tubular network membrane (2)
